Transcription factor: WRKY15 (AT2G23320) (part 6 of 6)
Species: Arabidopsis thaliana
Database: AGRIS AtRegNet

DAP-seq targets, PMID 27203113, continued:
HB-3, HB-7, HB16, HB17, HB18, HB21, HB23, HB24, HB25, HB26, HB27, HB30, HB32, HB34, HB4, HB5, HB52, HB53, HBP1, HBP5, HBT, HCAR, HCC1, HCD1, HCEF1,
HCF101, HCF107, HCF136, HCF152, HCF153, HCF164, HCF173, HCF208, HCF244, HCS2, HDA15, HDA18, HDA6, HDA7, HDA9, HDG1, HDG10, HDG11, HDG12, HDG2, HDG3, HDG4, HDG7, HDG8, HDG9,
HDH, HDK, HEB1, HEC3, HEMA2, HEMB1, hemb2, HEMC, HEME1, hemf2, HEMG2, HEN1, HERK1, HERK2, HESO1, HGL1, HGO, HINT 2, HIP1, HIPL2, HIPP20, HIPP21, HIPP22, HIPP25, HIR2,
HIRA, HIT3, HK1, HK2, HK3, HK5, HKT1, HLECRK, HMA2, HMA3, HMA5, HMG, HMG1, HMG2, HMGB2, HMGB3, HMGB4, HMGB5, HMGB6, HMGS, HMT-1, HO3, HO4, HOG1, HOL1,
HOL2, HOL3, HON5, Hop1, HOS15, HOS3-1, HOT5, HPA1, HPT1, HR2, HR3, HR4, HRB1, HRD, HRGP1, HRS1, HS1, HSD2, HSD3, HSD5, HSF A4A, HSF3, HSFA6B, HSFA7A, HSFA8,
HSFB2A, HSFB3, HSFB4, HSI2, HSK, HSL1, HSL2, HSP1, HSP101, Hsp70-2, Hsp70b, HSP90.1, HST, HTA12, HTA7, HTB9, HTH, HUA2, HUB2, HVA22A, HVA22C, HVA22D, HVA22E, HVA22F, HVA22J,
HVA22K, HVT1, HWI1, HXK1, HXK2, HXK3, HY2, HY5, HYD1, HYP1, I-2, IAA10, IAA14, IAA18, IAA19, IAA2, IAA20, IAA28, IAA30, IAA33, IAA34, IAA7, IAA8, IAA9, IAGLU,
IAMT1, IAR1, IAR4, IBH1, IBM1, IBR5, IBS1, ICE1, ICK1, ICK3, ICK5, ICK6, ICME-LIKE1, ICR1, ICS2, IDA, IDD1, IDD11, IDD12, IDD14, IDD4, IDH-IV, IDH-VI, IDH1, IDH2,
IDL1, IDL2, IDL3, IDL4, IDL5, IGMT1, IGMT2, IGMT3, IGMT4, IGMT5, IGPD, IIL1, IKU2, ILA, ILL2, ILL3, ILL5, ILL6, ILR2, ILR3, IMB1, IMK2, IMPA-1, IMPA-5, INH3,
INO, INT2, INT4, IOS1, IP5PII, iPGAM1, iPGAM2, IPK1, IPP2, IPS1, IPT1, IPT5, IPT7, IPT8, IPT9, IQD1, IQD13, IQD18, IQD19, iqd2, iqd21, IQD22, IQD23, IQD24, IQD25,
IQD26, iqd32, iqd33, Iqd4, IQD5, IQD6, IRE1-1, IRE1A, IREG3, IRT1, IRT3, IRX1, IRX12, IRX14, IRX15-L, ISA1, ISU1, IVD, IWS1, J2, J3, J8, JAC1, JAG, JAL31,
JAL34, JAR1, JAX1, JAZ1, JAZ10, JAZ11, JAZ12, JAZ3, JAZ5, JAZ6, JKD, JOSL, JP630, JR1, JRG21, KAC1, KAI2, KAK, KAN, KAN2, KAN3, KAO2, KAPP, KAS III, KAT1,
KAT3, KCO3, KCO5, KCR1, KCR2, KCS1, KCS10, KCS12, KCS13, KCS15, KCS16, KCS18, KCS19, KCS20, KCS21, KCS3, KCS5, KCS6, KCS7, KCS8, KDR, KDTA, KEA1, KEA2, KEA4,
KEA6, KEU, KICP-02, KIN1, KIN11, Kin3, KINESIN-13A, KING1, KIPK, KLCR3, KMS1, KNAT2, KNAT5, KOM, KOR2, KP1, KPL, KRP2, KRP6, KT1, KT2/3, KTF1, KTI1, KU70, KU80,
KUP10, KUP11, KUP5, KUP6, KUP7, KUP9, La1, LAC10, LAC11, LAC12, LAC14, LAC16, LAC17, LAC2, LAC3, LAC5, LAC7, LACS1, LACS3, LACS4, LACS7, LACS9, LAF3, LAG13, LAP1,
LAP6, LARP1a, LARP1c, LARP6a, LAS, LAZ1, LAZ5, LBA1, LBD1, LBD11, LBD13, LBD14, LBD15, LBD16, LBD18, LBD19, LBD2, LBD21, LBD22, LBD24, LBD25, LBD26, LBD31, LBD32, LBD35,
LBD38, LBD39, LBD40, LBD41, LBD5, LBD8, LBD9, LCB1, LCB2, LCBK2, LCR12, LCR16, LCR17, LCR18, LCR19, LCR22, LCR23, LCR25, LCR28, LCR29, LCR31, LCR34, LCR35, LCR36, LCR37,
LCR38, LCR39, LCR40, LCR43, LCR44, LCR47, LCR48, LCR5, LCR50, LCR54, LCR59, LCR6, LCR60, LCR61, LCR63, LCR66, LCR67, LCR71, LCR72, LCR73, LCR76, LCR82, LCR83, LCR84, LCR9,
LCV1, LCV2, LDA, LDOX, LEA, LEA14, LEA3, LEA7, LecRK-I.9, LECRKA4.1, LECRKA4.2, LECRKA4.3, LEJ1, LETM1, LEW1, LEW3, LFY, LGT8, LGT9, LHCA1, LHCA2, LHCA4, LHCB2.2, LHCB2.3, LHCB3,
LHCB4.3, LHCB5, LHT1, LHT2, LHT7, LHY, LIF2, LIG1, LIG6, LigB, LIL3:1, LIL3:2, LINC1, LINC4, LIP1, LIS, LLG3, LNG1, LOB, LOG1, LOG2, LOG3, LOG4, LOG5, LOG6,
LOG8, LOH1, LOJ, LOL1, LOL2, LON1, LON2, LON3, LOS1, LOV1, LOX1, LOX2, LOX3, LOX4, LOX5, LOX6, LPA1, LPA2, LPLAT2, LPPepsilon1, LPPepsilon2, LPR1, LPR2, LpxD1, LpxK,
LQY1, LRB1, LRE, LRL2, LRR XI-23, LRS1, LRX1, LSF1, LSH1, LSH10, LSH4, LSH6, LSH8, LSM1B, LSM3B, LSM6A, LSM6B, LSU2, LSU4, LTA3, LTI65, LTI78, LTL1, LTP, LTP12,
LTP2, LTP3, LTP5, LTPG1, LUG, LUH, LUL1, LUL3, LUL4, LUP2, LUP5, LURE1.3, LURE1.6, LURP1, LUT2, LYC, LYK4, LYK5, LYM2, LYM3, LZF1, MAA3, MAB1, MAC5A, MAC5C,
MAF3, MAF4, MAF5, MAG1, MAG2, MAKR1, MAKR2, MAKR3, MAKR5, MAKR6, MAM1, MAMI, MAML-4, MAN2, MAP18, MAP1A, MAP1B, MAP2B, MAP3KA, MAP65-1, MAP65-2, MAP65-5, MAP65-7, MAP70-2, MAP70-3,
MAP70-5, MAPKKK13, MAPKKK14, MAPKKK15, MAPKKK16, MAPKKK17, MAPKKK18, MAPKKK5, MAPKKK6, MAT3, MAX2, MBD1, MBD11, MBD3, MBD7, MBD9, MBR2, MC2, MC4, MC5, MC6, MC7, MC8, MCA1, MCA2,
MCCB, MCM2, MCM4, MCM5, MCM8, MCT1, MDAR1, MDHAR, MDP40, MEB1, MEB2, MED10A, MED19A, MED6, MED8, MEE12, MEE13, MEE14, MEE15, MEE16, MEE18, MEE20, MEE23, MEE26, MEE3,
MEE32, MEE34, MEE39, MEE4, MEE40, MEE44, MEE47, MEE49, MEE55, MEE57, MEE62, MEF29, MEF3, MEF7, MEI1, MEK1, MEKK3, MENG, MEO, MES1, MES12, MES13, MES14, MES15, MES17,
MES19, MES5, MES6, MES8, MET1, MET18, Mfl1, MFP1, MGD1, MGD2, MGE1, MGH3, MGL, MGP3, MGT4, MGT5, MGT6, MHX, MIF1, MIF3, MIM, MIND, MIOX4, MIPS2, MIPS3,
MIR156a, MIR156d, MIR156e, MIR157a, MIR157c, MIR157d, MIR159a, MIR159c, MIR160b, MIR162a, MIR164b, MIR165a, MIR165b, MIR166a, MIR166b, MIR166e, MIR166f, MIR166g, MIR167a, MIR167b, MIR168a, MIR168b, MIR169a, MIR169b, MIR169d,
MIR169e, MIR169f, MIR169g, MIR169h, MIR169i, MIR169j, MIR169n, MIR171b, MIR171c, MIR172c, MIR173, MIR2111b, MIR319a, MIR390a, MIR390b, MIR391, MIR393a, MIR394b, MIR395f, MIR397a, MIR399a, MIR399d, MIR399f, MIR400, MIR405a,
MIR407, MIR426, MIR447b, MIR472, MIR773a, MIR777, MIR778, MIR779, MIR780, MIR824, MIR825, MIR827, MIR828, MIR829, MIR832, MIR839, MIR842, MIR845a, MIR847, MIR852, MIR858a, MIR860, MIR862, MIR863, MIR864,
MIR869, MIRO1, MIZ1, MKK2, MKK4, MKK5, MKK7, MKK8, MKP1, MKS1, ML1, ML2, ML3, ML4, ML5, MLH1, MLH3, MLO10, MLO12, MLO14, MLO15, MLO2, MLO3, MLO4, MLO6,
MLO7, MLO8, MLP328, MLP329, MLP34, MLS, MMD1, mMDH2, MMP, MMT, MMZ2, MNP, MO1, MOB1-like, MOM, MOP10, MOR1, MORF3, MORF4, MORF6, MORF9, MOS11, MOS14, MOS7, MOT1,
MOT2, MP, MPI7, MPK11, MPK17, MPK18, MPK19, MPK2, MPK20, MPK3, MPK4, MPK5, MPK6, MPK9, MPPalpha, MPPBETA, MRD1, MRH1, MRH2, MRH6, MRL1, MRLK, MRN1, MRPL11, MS2,
MS3, MS5, mSFC1, MSH1, MSH2, MSH3, MSH6, MSI2, MSL6, MSL9, MSR2, MSRA5, MSRB9, MSS1, MSS3, MT1A, MT1B, MT2A, mtACP2, MTHFR1, MTHFR2, mtHsc70-1, MTK, MTM1, MTM2,
MTN1, MTO1, MTPA2, MTR4, MUB1, MUB2, MUB4, MUB6, MUG1, MUG6, MUG7, MUG8, MUM2, MUM4, MUR1, MUR4, MVD1, MVP1, MYA2, MYB1, MYB10, MYB100, MYB102, MYB104, MYB106,
MYB107, MYB108, MYB109, MYB11, MYB111, MYB112, MYB116, MYB119, MYB12, MYB120, MYB121, MYB122, MYB13, MYB15, MYB16, MYB17, MYB19, MYB2, MYB20, MYB21, MYB23, MYB25, MYB26, MYB27, MYB28,
MYB29, MYB3, MYB30, MYB31, MYB32, MYB34, MYB36, MYB37, MYB39, MYB3R-3, MYB4, MYB41, MYB42, MYB43, MYB45, MYB46, MYB47, MYB4R1, MYB51, MYB52, MYB53, MYB55, MYB57, MYB58, MYB59,
MYB6, MYB60, MYB61, MYB62, MYB63, MYB64, MYB66, MYB67, MYB68, MYB7, MYB70, MYB72, MYB73, MYB74, MYB76, MYB78, MYB79, MYB80, MYB82, MYB83, MYB84, MYB85, MYB86, MYB87, MYB9,
MYB92, MYB93, MYB94, MYB95, MYB96, MYB98, MYB99, MYBL2, MYBR1, MYC2, MYC3, MYC4, NAC001, NAC004, NAC005, NAC007, NAC014, NAC015, NAC016, NAC019, NAC020, NAC025, NAC032, NAC038, NAC042,
NAC044, NAC046, NAC047, NAC048, NAC052, NAC053, NAC060, NAC061, NAC062, NAC067, NAC069, NAC070, NAC071, NAC074, NAC076, NAC083, NAC086, NAC090, NAC094, NAC095, NAC1, NAC101, NAC102, NAC103, NAC105,
NAC2, NAC3, NAC6, NAD-ME1, NAD-ME2, NADK1, NADK2, NADK3, NADP-ME2, NADP-ME3, NAF1, NAI1, NAI2, NAK, NAKR2, NAM, NANA, NAP12, NAP1;2, NAP1;3, NAP1;4, NAR1, NAS1, NAS2, NAS4,
NAT12, NAT7, NAXT1, NBR1, NCBP, NCED2, NCED3, NCED6, NCED9, NCLPP7, NCRK, NCS1, NDA1, NDA2, NDB1, NDB3, NDB4, NdhM, NdhS, NdhT, NdhU, NDL1, NDL2, NDL3, NDPK1,
NDPK2, NDR1, NDT1, NDT2, NEDD1, NEK3, NEK6, Nek7, NERD, NET1B, NET1C, NET1D, NET2B, NET3A, NET4A, NET4B, NF-YA1, NF-YA10, NF-YA2, NF-YA3, NF-YA4, NF-YA8, NF-YB1, NF-YB11, NF-YB2,
NF-YB5, NF-YC3, NF-YC7, NF-YC8, NF-YC9, NFC5, NFS1, NFU1, NFU2, NFU5, NGA1, NGA2, NGA3, NGA4, NHL2, NHL25, NHL3, NHL8, NHO1, NHX4, NHX5, NHX6, NIA1, NIA2, NiaP,
NIC1, NIC3, NIG, NIG1, NIH, NIMIN-2, NIMIN1, NINJA, NIP1, NIP1;2, NIP2;1, NIP3;1, NIP4;2, NIP5;1, NIP6;1, NIP7;1, NIR1, NIT2, NIT3, NLA, NLM1, NLP7, NMD3, NMT2, NodGS,
NOF1, NOGC1, NOL, NOP56, NOV, NOXY2, NOXY38, NP1, NP2, NP3, nPAP, NPC1, NPC4, NPC5, NPG1, NPH3, NPH4, NPR1, NPR3, NPR4, NPSN12, NPSN13, NPY3, NPY4, NPY5,
NQR, NRAMP1, NRP1, NRP2, NRPA1, NRPA2, NRPB10, NRPB12, NRPB2, NRPB3, NRPB4, NRPB5, NRPB7, NRPB8A, NRPB9A, NRPC1, NRPC2, NRPD1A, NRPD2A, NRPD2B, NRPD4, NRPD7, NRPE5, NRS/ER, NRT1.1,
NRT1.7, NRT1.8, NRT1:2, NRT2.2, NRT2.3, NRT2.6, NRT2.7, NRT2:1, NS1, NS2, NSF, NSH3, NSH5, NSI, NSL1, NSP1, NSP2, NSP4, NST-K1, NTF2A, NTM1, NTMC2T2.1, NTMC2T4, NTMC2T5.2, NTMC2T6.2,
NTRA, NTRC, NTT, NTT1, NUB, NUB1, NUC-L1, NUDT12, NUDT17, NUDT18, NUDT20, NUDT22, NUDT3, NUDT4, NUDT5, NUDT6, NUDT8, NUDT9, NUDX13, NUDX19, NUDX25, NUDX26, NUDX27, NUFIP, NVL,
OASA1, OASA2, OASB, OASC, OBE1, OBE2, OBF5, OBP2, OBP4, OCT2, OCT3, OCT4, OCT5, OCT6, OEP16-1, OEP16-3, OEP80, OFP12, OFP13, OFP14, OFP15, OFP16, OFP17, OFP18, OFP2,
OFP3, OFP5, OFP7, OFP8, OGG1, OLEO3, OLI2, OMT1, OPCL1, OPR2, OPS, OPT4, OPT6, OPT7, OPT8, OPT9, ORA59, ORC1B, ORC2, ORC3, ORC4, ORG1, ORP1C, ORP1D, ORP2A,
ORP3B, ORP3C, ORP4A, OSB3, OST1, OTLD1, OTP80, OTP81, OTP84, OTP87, OVA6, OVA9, OWL1, OXA1, OXA1L, OXP1, OXS2, OXS3, OZF2, OZS1, P1R1, p24beta2, p24delta5, P4H13, P4H2,
P4H5, P5CS1, P5CS2, PA2, PA200, PAA1, PAB1, PAB2, PAB3, PAB4, PAB7, PAB8, PAD2, PAD3, PAH2, PAHX, PAKRP1, PAL1, PAL3, PAM1, PANK1, PANK2, PAO1, PAO3, PAO5,
PAP1, PAP10, PAP14, PAP15, PAP19, PAP2, PAP24, PAP25, PAP27, PAP3, PAP5, PAP7, PAP8, PAP9, PAPP2C, PAPS2, PAPS3, PARG2, PARP2, PAS1, PAS2, PAT1, PBA1, PBCP, PBD1,
PBE1, PBF1, PBL1, PBP1, PBRP, PBS1, PBS2, PC-MYB1, PC1, PCFS4, PCK1, PCK2, PCN, PCR1, PCR2, PCS1, PCS2, PD1, PDAT, PDC3, PDCB4, PDE135, PDE149, PDE312, PDE327,
PDE334, PDE337, PDE338, PDE345, PDF1, PDF1.2c, PDF1.3, PDF1.5, PDF2, PDIL1-2, PDIL1-3, PDIL1-4, PDIL1-6, PDIL2-2, PDIL5-4, PDK, PDK1, PDLP2, PDR2, PDS3, PDV1, PDV2, PE11, pEARLI4, PEL3,
PEN1, PEN2, PEN3, PEP7, PEPC1, PEPKR1, PEPKR2, PEPR1, PEPR2, PER4, PER64, PERK1, PERK10, PERK11, PERK14, PERK15, PERK2, PERK3, PERK6, PERK8, PERK9, PES2, PETC, PEX11A, PEX11B,
PEX11C, PEX11D, PEX11E, PEX22, PEX3, PEX5, PFA-DSP1, PFA-DSP2, PFA-DSP3, PFD1, PFD3, PFI, PFK1, PFK3, PFK7, PFL, PFS2, PG1, PG2, PGAZAT, PGDH, PGGT-I, PGI1, PGIP1, PGL1,
PGL2, PGL4, PGLCT, PGM, PGM3, PGP1, PGP10, PGR3, PGR5, PGR7, PGSIP1, PGSIP2, PGSIP3, PGSIP4, PGSIP7, PH1, PHB, PHB2, PHB3, PHE1, PHF1, PHL1, PHO1, PHO1;H1, PHO2,
PHOS34, Phox3, PHR1, PHR2, PHS1, PHS2, PHT1;1, PHT1;2, PHT1;3, PHT1;4, PHT1;5, PHT1;7, PHT1;8, PHT1;9, PHT3;2, PHT3;3, PHT4;1, PHT4;3, PHT4;6, PHV, PHYB, PHYC, PHYD, PHYE, PHYLLO,
PI-4KBETA1, PI-4KBETA2, PI4K GAMMA 1, PI4K GAMMA 4, PI4K GAMMA 7, PID, PID2, PIE1, PIF3, PIF4, PIL5, PIN1, PIN3, PIN6, PIN7, PIP, PIP1;4, PIP1;5, PIP2A, PIP2B, PIP5K2, PIP5K3, PIP5K6, PIP5K9, PIR121,
PIRL1, PIRL2, PIRL5, PIRL6, PIRL8, PIT1, PK1, PK1B, PK3, PKDM7D, PKL, PKP-BETA1, PKp3, PKR2, PKS2, PKT3, PKT4, PLA2-ALPHA, PLA2-BETA, PLAT1, PLC1, PLC8, PLC9, PLDALPHA1, PLDALPHA2,
PLDALPHA3, PLDBETA2, PLDDELTA, PLDEPSILON, PLDGAMMA1, PLDGAMMA2, PLDGAMMA3, PLIM2b, PLL1, PLL2, PLL3, PLL4, PLL5, PLP1, PLP4, PLP5, PLP6, PLP8, PLR1, PLS, PLT2, PMAT2, PMD1, PMD2, PME1,
PME2, PME3, PME38, PME44, PME5, PME61, PMEAMT, PMEPCRA, PMEPCRF, PMH2, PMP, PMP22, PMSR2, PMSR4, PMT1, PMT5, PMT6, PNG1, PNP-A, PnsB3, PnsL1, PnsL4, Pnsl5, POD1, POK1,
POLA2, POLA3, POLD4, Pol{lambda}, POP2, POR, POR C, PORA, PP2-A12, PP2-A13, PP2-A14, PP2-A15, PP2-A3, PP2-A4, PP2-A5, PP2-A7, PP2-A8, PP2-B1, PP2-B12, PP2-B13, PP2-B14, PP2-B15, PP2-B2, PP2-B5, PP2-B6,
PP2C5, PP2C52, PP2C74, PP2CA, PP5.2, PPa4, PPa5, PPa6, PPC1, PPC2, PPC3, PPC4, PPCK1, PPCK2, PPD5, PPD6, PPI1, PPI2, PPK1, pPLAIIIbeta, PPOX, PPR2, PPX2, PR-1-LIKE, PR1,
PR5, PR5K, PRA1.B1, PRA1.B2, PRA1.B5, PRA1.B6, PRA1.G2, PRA8, PRAF1, PRE1, PRE5, PREP1, PREP2, PRH75, PRHA, PRK, PRL, PRMT10, PRMT11, PRMT4A, PRMT4B, PRMT7, PRN, PROPEP2, PROPEP3,
PROPEP4, PROPEP6, PROT1, PROT2, ProT3, PRP1, PRP3, PRP39, PRP4, PRP40A, PRP40B, PRP40C, PRPL28, PRPL35, PRR2, PRR5, PRR7, PRS, PRS2, PRS3, PRT1, PRT6, Prx37, PRX52, PRXCA,
PRXCB, PRXR1, PS2, PSAD-2, PSAE-1, PSAG, PSAH-1, PSAK, PSAL, PSAT1, PSB29, PSBW, PSBX, PSBY, PSD, PSD1, PSD3, PSEUDOSRKA, PSF1, PSF2, PSI-P, PSK1, PSK2, PSK3, PSK4,
PSK6, PSKR1, PSKR2, PSL4, PSRP2, PSRP3/1, PSRP6, PSY, PSY1, PSY1R, PTAC12, PTAC13, PTAC16, PTAC17, PTAC18, PTAC2, PTAC6, PTAC9, PTB1, PTB3, PTF1, PTL, PTM, PTR1, PTR2,
PTR3, PTR4, PUB12, PUB13, PUB14, PUB15, PUB17, PUB18, PUB19, PUB22, PUB23, PUB24, PUB25, PUB26, PUB29, PUB39, PUB43, PUB45, PUB49, PUB54, PUB8, PUB9, PUCHI, PUM11, PUM13,
PUM18, PUM19, PUM21, PUM3, PUM4, PUM6, PUM8, PUP1, PUP11, PUP14, PUP15, PUP16, PUP18, PUP19, PUP4, PUP7, PUP8, PUR ALPHA-1, PUR4, PUR5, PUT2, PUX2, PUX4, PVA12, PWD,
PWP2, PYD1, PYD2, PYD4, PYE, PYK10, PYL3, PYL4, PYL7, PYR4, PYRD, QC, QKY, QQT1, QQT2, QRT1, QRT2, QS, QSOX1, QUA1, QWRF2, QWRF6, QWRF7, QWRF9, RA-5,
RAB1A, RAB7A, RAB8C, RABA1b, RABA1e, RABA2c, RABA2D, RABA4E, RABA5a, RABA5d, RABA6a, RABA6b, RABB1a, RABC2A, RABC2b, RABE1b, RABE1c, RABG1, RABG3c, RABG3d, RABH1d, RAC6, RAD23A, RAD5, RAD50,
RAD54, RAD9, RALFL12, RALFL17, RALFL21, RALFL22, RALFL27, RALFL30, RALFL31, RALFL32, RALFL33, RALFL34, RALFL4, RAN1, RAN4, RANBP1, RANGAP2, RAP2.10, RAP2.4, RAP2.6, Rap2.6L, RAP2.7, RAP2.9, RAPTOR1, RAPTOR2,
RAV1, RAV2, RAX2, RBCS1A, RbcX1, RBE, RBK2, RBL, RBL1, RBL4, RBL6, RBL7, RBOH F, RBOHA, RBOHB, RBOHD, RBP-DR1, RBP31, RBP45A, RBP47A, RBP47C, RBP47C', RCA, RCD1, RCI3,
RCN1, RD19, RD21A, RD22, RD26, RD28, RDR2, RDUF1, RDUF2, RE2, RECA1, RECA2, RECA3, RECQ4A, RECQ4B, RECQI1, RecQl3, RECQSIM, REF4, REF6, REM22, REME1, REP, RER1, REV,
REV1, REV3, RFC1, RFC2, RFC3, RFI2, RFL1, RFNR2, RFO1, RFR1, RGA1, RGD3, RGF1, RGF2, RGF7, RGF8, RGL1, RGL2, RGLG2, RGLG4, RGP1, RGP3, RGS1, RGTA1, RGTA2,
RGXT1, RGXT2, RGXT3, RH1, RH36, RH39, RHA1, RHA1A, RHA1B, RHA3B, RHB1A, RHC1A, RHD1, RHD3, RHF1A, RHF2A, RHL2, RHM1, RHM3, RHS12, RHS14, RHS16, RHS17, RHS18, RHS19,
RHS6, RHS8, RIBA3, RIC1, RIC10, RIC5, RID2, RID3, RIF10, RIN1, RIN13, RIN3, RIN4, RING, RING1B, RIP2, RIP4, RIPK, RK1, RK2, RK3, RKD3, RKD4, RKF1, RKF2,
RKF3, RKL1, RKP, RL1, RL2, RL5, RLK, RLK1, RLK4, RLM3, RLP1, RLP11, RLP12, RLP13, RLP14, RLP15, RLP16, RLP18, RLP19, RLP2, RLP20, RLP21, RLP22, RLP23, RLP24,
RLP28, RLP29, RLP30, RLP31, RLP32, RLP33, RLP34, RLP35, RLP36, RLP37, RLP38, RLP4, RLP44, RLP46, RLP47, RLP5, RLP50, RLP51, RLP52, RLP53, RLP56, RLP6, RLP7, RLP9, RLT2,
RMA1, RMA2, RMF, RMI1, RMR1, RMV1, RNEE/G, RNL, RNR1, RNR2A, RNS2, RNS3, ROC1, ROC2, ROC7, ROF1, ROH1, ROL5, ROPGAP3, ROPGEF1, ROPGEF10, ROPGEF11, ROPGEF12, ROPGEF14, ROPGEF2,
ROPGEF3, ROPGEF4, ROPGEF6, ROS3, ROT3, RPA1A, RPA2, RPA70D, RPB5D, RPB5E, RPE, RPF2, RPK1, RPL18, RPL23AA, RPL23AB, RPL24A, RPL27, RPL3B, RPM1, RPN1A, RPN8A, RPP13, RPP4, RPP5,
RPS1, RPS10B, RPS11-BETA, RPS14, RPS15, RPS2, RPS4, RPS5, RPS5A, RPS6, RPSAb, RPT1A, RPT2a, RPT5B, RR10, RR12, RR14, RR18, RR19, RR2, RR20, RR21, RR23, RR24, RR3,
RRA3, RRP41, RRS1, RRTF1, RS2Z32, RS31, RS41, RSH2, RSH3, RSH4, RSL1, RST1, RSW10, RSY3, RSZ21, RSZ22, RTFL11, RTFL17, RTFL18, RTFL4, RTFL6, RTFL7, RTFL8, RTL1, RTL2,
RTV1, RUB1, RUG1, RUP1, RUP2, RUS4, RUS6, RUXF, RVE2, RVE8, RWA1, RWP1, RXW8, S1P, S6K2, SAB, SAC3A, SAC3C, SAC52, SAC8, SAC9, SAD2, SADHU1-2, SADHU10-1, SADHU5-2,
SAE1A, SAE2, SAF1, SAG101, SAG20, SAG21, SAG24, SAHH2, SAL1, SAM-2, SAMC1, SAP, SAP10, SAP5, SAPX, SAR1, SAT32, SAUL1, SAUR21, SAUR36, SAUR9, SBE2.2, SBH1, SBH2, SBI1,
SBP2, SBT1.3, SBT3.12, SBT3.3, SBT4.12, SBT4.13, SBT5.4, SBTI1.1, SC3, SC35, SCAB1, SCAMP3, SCAMP5, SCE1, SCI1, SCL13, SCL14, SCL28, SCL3, SCL30A, SCL33, SCL8, SCN1, SCO1, scpl1,
scpl10, SCPL11, SCPL12, scpl14, SCPL15, scpl16, scpl18, SCPL19, scpl20, scpl21, scpl23, scpl26, SCPL27, scpl28, scpl29, scpl30, SCPL32, scpl33, SCPL34, scpl37, scpl38, scpl42, SCPL43, scpl44, SCPL45,
scpl46, scpl48, scpl50, SCPL51, scpl6, SCR, SCRL1, SCRL12, SCRL16, SCRL18, SCRL21, SCRL23, SCRL25, SCRL26, SCRL28, SCRL8, SCRL9, SD1-29, SD2-5, SDD1, SDE3, SDE5, SDG16, SDG2, SDG21,
SDG25, SDG29, SDG38, SDG4, SDH1-2, SDH4, SDHAF2, SDN1, SDN2, SDR1, SDR2, SDR3, SDR4, SDR5, SE, SEC, SEC10, SEC14, SEC15B, SEC1B, SEC22, SEC3B, SEC5B, SEC6, SEC8,
SECE1, SEF, SEH1H, SELT, SEN1, SEP1, SEP2, SERAT2;1, SERK4, SERK5, SERPIN1, SESA5, SETH5, SETH6, SEU, SEX1, SFC, SFH12, SFP1, SFP2, SGA2, SGB1, SGP1, SGR2, SGR4,
SGR5, SGR9, SGT, SGT1A, SGT1B, SHB, SHB1, SHH2, SHI, SHM2, SHM3, SHM4, SHM6, SHN2, SHP1, SHR, SHS1, SHV2, SHV3, SHW1, SIAR1, SIB1, SIEL, SIG2, SIG4,
SINAT2, SIP1, SIP1A, SIP2, SIP2;1, SIP3, SIR, SIRANBP, SIS, SIS3, SIZ1, SK 11, SK1, SK11, SK13, SK15, SK16, SK18, SK20, SK32, SK4, SK5, SK7, SKB1, SKdZeta,
SKIP1, SKIP16, SKIP2, SKIP5, sks10, sks11, sks14, sks15, sks16, sks4, sks5, SKS6, sks7, sks8, sks9, SLAH4, SLD1, SLD2, SLD5, SLK1, SLK3, SLO2, SLP2, SLP3, SLY2,
SMAP1, SMAP2, smB, SMB, SMC3, SMC5, SMC6A, SMG7, SMT1, SMT2, SMT3, SMU1, SMZ, SNAP29, SNAP33, SNC1, SNC4, SNF4, SNF7.2, SNL2, SNL4, SnRK1.3, SNRK2-8, SNRK2.2, SNRK2.3,
SNRK2.4, SNRK2.9, SNX2a, SNX2b, SNZ, SOBER1, SOBIR1, SOFL1, SOFL2, SOG1, SOL1, SOM, SOS1, SOS2, SOS4, SOT12, SOT18, SOX, SP1L3, SP1L4, SPA2, SPA3, SPCH, SPDS2, SPDS3,
SPHK1, SPHK2, SPI, SPIK, SPL, SPL1, SPL12, SPL14, SPL2, SPL5, SPL7, SPL8, SPP1, SPP2, SPPL3, SPPL4, SPPL5, SPS1F, SPS2, SPS2F, SPT, SPT42, SPX3, SPX4, SQD1,
SQD2, SQE2, SQE3, SQE6, SQP1, SQS1, SR1, SR34, SR45a, SRC2, SRD2, SRF2, SRF3, SRF4, SRF5, SRF7, SRF8, SRFR1, SRG3, SRO1, SRO2, SRO4, SRO5, SRP2, SRP3,
SRPK4, SRS, SRS2, SRS3, SRS5, SRS6, SRS7, SS2, SS3, SSI2, SSL1, SSL3, SSP4, SSP4b, ST4C, STE1, STH, STI, STN7, STO, STOP1, STP1, STP2, STP4, STS,
STT3A, STT3B, STY17, STY2, STY8, STZ, SUA, SUB1, SUC1, SUC2, SUC8, SUE4, SULA, SULTR1;1, SULTR1;2, SULTR2;1, SULTR3;1, SULTR3;2, SULTR3;4, SULTR3;5, SULTR4;1, SUMM2, SUMO3, SUO, SUP,
SUR1, SUS1, SUS2, SUS4, SUS5, SUS6, SUT2, SUT4, SUVH1, SUVH3, SUVH4, SUVH6, SUVH7, SUVR1, SUVR2, SUVR5, SVL2, SVR7, SWA1, SWAP70, SWEET11, SWEET12, SWEET2, SWEET3, SWEET6,
SWEET7, SWEET8, SWEET9, SWEETIE, SWI3A, SWI3B, SYN1, SYN2, SYN4, SYNC1, SYP111, SYP112, SYP121, SYP122, SYP125, SYP131, SYP32, SYP41, SYP42, SYP43, SYP52, SYP61, SYP73, SYTA, SYTB,
SYTD, SZF1, TAA1, TADA, TAF11, TAF15, TAF2, TAF4, TAF4B, TAF6B, TAF8, TAFII59, TAG1, TAO1, TAP38, TAP46, TAPX, TAR1, TAR2, TAS1B, TAS1C, TAS2, TAS3, TAS3b, TAT7,
TBL10, TBL15, TBL2, TBL21, TBL23, TBL24, TBL27, TBL28, TBL30, TBL31, TBL32, TBL33, TBL35, TBL36, TBL37, TBL39, TBL41, TBL42, TBL6, TBL7, TBL8, TBP1, TBP2, TCH2, TCH4,
TCL1, TCP11, TCP12, TCP14, TCP15, TCP16, TCP17, TCP20, TCP24, TCP4, TCP5, TCP8, TCX2, TDF1, TDR1, TDX, TED3, TEJ, TEL2, TEM1, TERT, TES, TET10, TET12, TET13,
TET14, TET4, TET5, TET6, TET7, TET8, TFIIS, TFL1, TGA1, TGA3, TGA4, TGA6, TGA9, TGG1, TGG2, TGH, TH1, TH7, TH8, TH9, THA2, THAS1, THE1, THH1, THI1,
THI2.1, THM1, THO2, THO7, THX, THY-2, TI1, TI2, TIC110, TIC21, Tic32-IVa, TIC40, Tic62, TIF3H1, TIFY10B, TIFY8, TIL, TIL1, TIL2, TIM, TIM10, TIM13, TIM17-1, TIM44-2, TIM50,
TIM9, TIP1, TIP1;3, TIP2, TIP3;1, TIP4;1, TIR1, TKI1, TLL1, TLP1, TLP10, TLP11, TLP4, TLP5, TLP7, TLP8, TLP9, TMAC2, TMKL1, TMM, TMN1, TMN6, TMN7, TNO1, tny,
TO1, TOC120, TOC159, TOC34, TOC64-III, TOC64-V, TOE2, TOM1, TOM20-3, TOM22-I, TOM22-V, TOM40, TOP1ALPHA, TOP1BETA, TOP3A, TOPII, TOPP1, TOPP2, TOPP4, TOPP5, TOPP6, TOPP8, TOPP9, TOR, TOZ,
TPC1, TPD1, TPI, TPK1, TPL, TPP, TPP2, TPPB, TPPD, TPPF, TPPG, TPPI, TPPJ, TPR1, TPR10, TPR12, TPR13, TPR15, TPR3, TPR8, TPR9, TPS04, TPS1, TPS10, TPS11,
TPS13, TPS21, TPS5, TPS8, TPST, TRANS11, TRE1, TRFL1, TRFL10, TRFL2, TRFL7, TRI, TRIP-1, TRM11, TRM12, TRM14, TRM15, TRM17, TRM18, TRM19, TRM20, TRM21, TRM23, TRM24, TRM27,
TRM28, TRM3, TRM30, TRM34, TRM4, TRM8, TRM9, TRN1, TRN2, TRO, TRP1, TRS120, TRX z, TRX-M4, TRX2, TRX5, TRY, TRZ1, TRZ3, TRZ4, TSB2, TSBtype2, TSD2, TSL, TT1,
TT10, TT12, TT2, TT4, TT5, TT7, TT8, TTA1, TTA2, TTG1, TTL, TTL3, TTL4, TTN5, TTN7, TTR1, TUA4, TUA6, TUB1, TUB2, TUB9, Tudor1, Tudor2, TUF, TWD1,
TWN2, TXND9, TY1, ty2, TZP, U1.5, U2.2, U2.5, U2.6, U2.7, U2A', U6-1, UAP56a, UBA 2, UBC1, UBC10, UBC16, UBC20, UBC23, UBC25, UBC26, UBC3, UBC32, UBC33, UBC36,
UBC37, UBC5, UBC6, UBC9, UBP1, UBP11, UBP12, UBP13, UBP15, UBP16, UBP1B, UBP20, UBP21, UBP22, UBP23, UBP27, UBP6, UBP7, UBQ12, UBQ4, UBQ7, UBQ8, UBQ9, UCC2, UCC3,
UCH1, UCL1, UCNL, UCP2, UCP3, UCP5, UFO, UGD2, UGE3, UGE5, UGLYAH, UGP1, UGP2, UGP3, UGT71B5, UGT71C1, UGT71D1, UGT72B3, UGT72E1, UGT72E2, UGT72E3, UGT73B3, UGT73B4, UGT73B5, UGT73C6,
UGT73D1, UGT74B1, UGT74D1, UGT74F1, UGT74F2, UGT75B1, UGT76B1, UGT76D1, UGT76E1, UGT76E2, UGT78D2, UGT78D3, UGT80B1, UGT84A1, UGT84A2, UGT84A4, UGT84B1, UGT85A1, UGT85A2, UGT87A2, UGT88A1, UKL2, UKL3, ULI3, ULP1A,
ULP1D, ULT2, UMAMIT1, UMAMIT10, UMAMIT13, UMAMIT15, UMAMIT16-psi, UMAMIT19, UMAMIT2, UMAMIT23, UMAMIT24, UMAMIT32, UMAMIT34, UMAMIT35, UMAMIT36, UMAMIT37, UMAMIT39-psi, UMAMIT4, UMAMIT42, UMAMIT44, UMAMIT45, UND, UNE1, UNE17, UNE2,
UNE4, UNE7, UPB1, UPF3, UPI, UPL4, UPL6, UPS1, UPS5, URE, URED, UREF, UREG, URH1, URO, USPL1, UTR1, UTR2, UTR5, UTr7, UVH1, UVH3, UVH6, UVI4-LIKE, UVR3,
UVR8, UXS3, UXS4, UXS5, UXS6, VAB2, VAB3, VAD1, VAG2, VAL3, VAMP711, VAMP721, VAMP723, VAMP725, VAMP727, VAP27-1, VAT1, VCL1, VCS, VDAC1, VDAC2, VDAC3, VEL1, VFB2, VGDH1,
VGDH2, VGT1, VHA-A, VHA-A1, VHA-A3, VHA-E3, VHP2;2, VIIIA, VIIIB, VIK, VIM1, VIN3, VIP3, VIP4, VLN2, VLN3, VLN4, VLN5, VMA10, VND7, VOZ1, VP2, VPS11, VPS15, VPS2.3,
VPS24.2, VPS25, VPS26A, VPS28-1, VPS28-2, VPS35B, VPS35C, VPS37-1, VPS41, VPS46.1, VPS46.2, VPS54, VPS60.1, VRN1, VRN5, VSP1, VSR1, VSR5, VSR6, VSR7, VTC2, VTC5, VTE1, WAG1, WAG2,
WAK2, WAK3, WAK4, WAKL1, WAKL10, WAKL2, WAKL4, WAKL5, WAKL6, WAT1, WAVE5, WAVH2, WCRKC1, WCRKC2, WDR5b, WEB1, WES1, WHY1, WHY3, WIH2, WIH3, WIN1, WIN2, WIP1, WIP3,
WIP4, WIP5, WIT1, WLIM2a, WLIM2b, WNK2, WNK3, WNK4, WNK5, WNK7, WNK8, WOL, WOX1, WOX10, WOX14, WOX4, WOX5, WOX7, WPP2, WR3, WRKY10, WRKY11, WRKY12, WRKY14, WRKY15,
WRKY17, WRKY19, WRKY2, WRKY22, WRKY23, WRKY25, WRKY26, WRKY27, WRKY28, WRKY29, WRKY3, WRKY30, WRKY31, WRKY33, WRKY35, WRKY36, WRKY38, WRKY4, WRKY40, WRKY41, WRKY42, WRKY45, WRKY47, WRKY48, WRKY49,
WRKY50, WRKY51, WRKY53, WRKY54, WRKY55, WRKY57, WRKY58, WRKY60, WRKY61, WRKY62, WRKY65, WRKY7, WRKY71, WRKY72, WRKY75, WRKY8, WRKY9, WRR4, WTF1, WTF9, WYR, XBAT31, XBAT33, XBAT34, XBAT35,
XBCP3, XCT, XDH1, XEG113, XF1, XGD1, XI-I, XIA, XIC, XID, XIG, XIH, XIK, XLG2, XLG3, XND1, XPB1, XPL1, XPO1A, XPO1B, XRCC2, XRCC4, XRI1, XRN3, XT2,
XTH1, XTH13, XTH15, XTH17, XTH18, XTH2, XTH20, XTH28, XTH29, XTH3, XTH30, XTH31, XTH32, XTH33, XTH6, XTH7, XXT5, XYL1, XYL4, XYLT, XYP2, Y14, YAB3, YAB5, YAK1,
YAO, YDA, YLMG1-1, YLS2, YLS5, YLS7, YLS9, YSL1, YSL2, YSL3, YSL4, YSL7, YUC1, YUC11, YUC2, YUC3, YUC4, YUC5, YUC8, YUC9, ZAC, ZAP1, ZAR1, ZAT, ZAT11,
ZAT6, ZAT7, ZCF125, ZCF37, ZEU1, ZF1, ZF14, ZF2, ZFHD1, ZFN1, ZFN2, ZFP1, ZFP2, ZFP4, ZFP5, ZFP7, ZFP8, ZIF1, ZIFL1, ZIGA4, ZIP1, ZIP10, ZIP11, ZIP2, ZIP3,
ZIP4, ZIP5, ZIP6, ZIP7, ZIP8, ZIP9, ZML1, ZML2, ZPR1, ZPR4, ZTL, ZW18, ZW9, ZWI
